# LEO1

Organism: Saccharomyces cerevisiae
Source: YeastEnrichr library PPI Hubs BioGRID 2018
Set type: interaction partners of the named gene

Genes (53):
- ADH1 (alcohol dehydrogenase ADH1)
- ARP5 (actin-related protein ARP5)
- ATG1 (serine/threonine protein kinase ATG1)
- CCR4 (CCR4-NOT core exoribonuclease subunit CCR4)
- CDC19 (pyruvate kinase CDC19)
- CDC28 (cyclin-dependent serine/threonine-protein kinase CDC28)
- CDC73 (Cdc73p)
- CHD1 (chromatin-remodeling ATPase CHD1)
- CKA1 (casein kinase 2 catalytic subunit CKA1)
- CMK1 (calmodulin-dependent protein kinase CMK1)
- CMR1 (Cmr1p)
- CRT10 (Crt10p)
- CTR9 (Ctr9p)
- DHH1 (DExD/H-box ATP-dependent RNA helicase DHH1)
- DST1 (transcription elongation factor DST1)
- FRK1 (protein kinase FRK1)
- GIS2 (mRNA-binding translational activator GIS2)
- HHF1 (histone H4)
- HHF2 (histone H4)
- HHT1 (histone H3)
- HHT2 (histone H3)
- IES1 (Ies1p)
- INO80 (chromatin-remodeling ATPase INO80)
- KSP1 (putative serine/threonine protein kinase KSP1)
- LEO1 (Paf1-complex subunit LEO1)
- MEC1 (protein kinase MEC1)
- MMS1 (Mms1p)
- MMS22 (Mms22p)
- MPT5 (Mpt5p)
- PAF1 (Paf1p)
- PMA1 (H(+)-exporting P2-type ATPase PMA1)
- POB3 (FACT complex subunit POB3)
- PRE1 (proteasome core particle subunit beta 4)
- PUF3 (mRNA-binding protein PUF3)
- RPB2 (DNA-directed RNA polymerase II core subunit RPB2)
- RPB3 (DNA-directed RNA polymerase II core subunit RPB3)
- RPC82 (DNA-directed RNA polymerase III subunit C82)
- RPO21 (DNA-directed RNA polymerase II core subunit RPO21)
- RPT1 (proteasome regulatory particle base subunit RPT1)
- RTF1 (RNA polymerase-associated protein)
- RVB1 (RuvB family ATP-dependent DNA helicase pontin)
- RVB2 (RuvB family ATP-dependent DNA helicase reptin)
- SBP1 (Sbp1p)
- SLT2 (mitogen-activated serine/threonine-protein kinase SLT2)
- SNF1 (AMP-activated serine/threonine-protein kinase catalytic subunit SNF1)
- SPT16 (chromatin-remodeling protein SPT16)
- SPT5 (transcription elongation factor SPT5)
- STH1 (RSC chromatin remodeling complex ATPase subunit STH1)
- SWE1 (tyrosine protein kinase SWE1)
- TPK1 (cAMP-dependent protein kinase catalytic subunit TPK1)
- YCK1 (serine/threonine protein kinase YCK1)
- YCK2 (serine/threonine protein kinase YCK2)
- YEF3 (translation elongation factor EF-3)
